Organism: Homo sapiens
Source: Enrichr library Orphanet Augmented 2021
Set type: genes associated with a disease
Resource: http://www.orphadata.org/

Genes (101):
ADRM1, APRT, BOLA2B, C19orf53, CCDC51, CIAO2B, COX8A, CYC1, DCTPP1, DDX49, DNPH1, EBP, EIF3I, EIF5A, EIF6, EXOSC5, GET3, HAX1, HSD17B10, IFRD2, ITPA, JAGN1, LAGE3, LAMTOR2, LMAN2,
LSM2, LSM4, MCRS1, MDH2, MRPL11, MRPL12, MRPL14, MRPL21, MRPL24, MRPL27, MRPL28, MRPL36, MRPL37, MRPL43, MRPL54, MRPL58, MRPL9, MRPS18A, MRPS2, MRPS34, MYDGF, NAXE, NDUFB10, NDUFB11, NHP2,
NME2, NTMT1, PEMT, PHB1, POLD2, POLDIP2, POLR2G, POP7, PPP1CA, PQBP1, PRELID1, PSMA7, PSMB1, PSMB3, PSMB4, PSMB6, PSMB7, PSMC3, PSMC4, PSMD4, PSMD8, PUF60, RFXANK, ROMO1, RPL8,
RPS5, RRP9, SCAMP3, SDF2L1, SF3B5, SLC25A5, SNRPB, SNRPC, SNRPD2, SSNA1, STOML2, STRA13, SURF2, THOC6, TIMM10, TIMM13, TMEM147, TMEM208, TOMM6, TRMT112, TUFM, UQCC4, UQCRC1, VPS25, YIF1A,
ZNF593

Gene set: HSD10 disease, atypical type ORPHA:85295
